Organism: Homo sapiens
Source: TFLink, small-scale evidence

Targets (10):
- CD4 (CD4 molecule): inferred by curator [TRRUST]; PMID 29087512, 7760814
- CLCNKA (chloride voltage-gated channel Ka): chromatin immunoprecipitation assay, inferred by curator [GTRD, ReMap, TRRUST]; PMID 11473619, 10982849, 29126285, 27924024, 29087512
- HRAS (HRas proto-oncogene, GTPase): chromatin immunoprecipitation assay, inferred by curator [GTRD, ReMap, TRRUST]; PMID 29087512, 29126285, 27924024, 21931711
- HTR1A (5-hydroxytryptamine receptor 1A): inferred by curator [TRRUST]; PMID 29087512, 8626793
- MMP1 (matrix metallopeptidase 1): inferred by curator [IntAct_via_DoRothEA, TRRUST]; PMID 24234451, 29087512, 19028685
- MMP14 (matrix metallopeptidase 14): chromatin immunoprecipitation assay, inferred by curator [ReMap, TRRUST]; PMID 15528467, 29087512, 29126285
- MMP9 (matrix metallopeptidase 9): chromatin immunoprecipitation assay, inferred by curator [GTRD, ReMap, TRRUST]; PMID 29087512, 29126285, 27924024, 16148153
- MYC (MYC proto-oncogene, bHLH transcription factor): chromatin immunoprecipitation assay, inferred by curator [FANTOM4_via_DoRothEA, GTRD, ORegAnno, PAZAR, ReMap]; PMID 29126285, 1502157, 26578589, 8349701, 8649373, 20211142 and 4 more
- PTH1R (parathyroid hormone 1 receptor): chromatin immunoprecipitation assay, inferred by curator [GTRD, ORegAnno]; PMID 14765995, 26578589, 27924024
- TSG101 (tumor susceptibility 101): chromatin immunoprecipitation assay, inferred by curator [GTRD, ReMap, TRRUST]; PMID 29087512, 29126285, 27924024, 21556761

Transcription factor: MAZ (MYC associated zinc finger protein)
